TG(22:0/18:4(6Z,9Z,12Z,15Z)/24:1(15Z))
Homo sapiens, Harmonizome dataset HMDB Metabolites of Enzymes

Link: http://www.hmdb.ca/metabolites/HMDB46865
Set type: metabolite
Association: protein-metabolite associations by manual literature curation
Measurement: association by literature curation

Genes (34):
APOA1 APOA4 APOA5 APOB APOC3 APOE CD36 CEL CES1 CETP CPT1A CPT1B CPT2 DGAT1 DGAT2 LIPA LIPC LIPE LIPF LIPG LPL MGLL MOGAT1 MOGAT2 MOGAT3
MTTP P4HB PLB1 PNLIP PNLIPRP1 PNLIPRP2 PNPLA3 PNPLA4 SLC27A1
